Baraitser-Winter syndrome 1
Danio rerio, Alliance of Genome Resources disease annotations

A Baraitser-Winter syndrome that has material basis in heterozygous mutation in the ACTB gene on chromosome 7p22. A subset of patients have a larger deletion of chromosome 7p22 including the ACTB gene and additional variable genes, consistent with a contiguous gene deletion syndrome.

Identifier: DOID:0081112
Synonyms: BRWS1; iris coloboma with ptosis, hypertelorism, and mental retardation
Parent terms: is a autosomal dominant disease; is a Baraitser-Winter syndrome
Evidence codes: IEA electronic annotation

Associated genes (8):
- acta1a (actin alpha 1, skeletal muscle a): implicated via orthology, IEA based on ACT1 (Sce)
- acta1b (actin alpha 1, skeletal muscle b): implicated via orthology, IEA based on ACT1 (Sce)
- acta2 (actin alpha 2, smooth muscle): implicated via orthology, IEA based on ACT1 (Sce)
- actb1 (actin, beta 1): implicated via orthology, IEA based on ACT1 (Sce), ACTB (Hsa)
- actb2 (actin, beta 2): implicated via orthology, IEA based on ACT1 (Sce), ACTB (Hsa)
- actc1b (actin alpha cardiac muscle 1b): implicated via orthology, IEA based on ACT1 (Sce)
- actc2 (actin, alpha, cardiac muscle 2): implicated via orthology, IEA based on ACT1 (Sce)
- acte1 (actin, epsilon 1): implicated via orthology, IEA based on ACT1 (Sce)
